Organism: Homo sapiens
Source: Gene Ontology annotations
Aspect: biological process
Evidence codes: IBA biological aspect of ancestor; IDA direct assay; IEA electronic annotation; IEP expression pattern

Genes annotated directly (7):
- DAXX (death domain associated protein): involved in, IDA PMID:15016915
- AQP1 (aquaporin 1 (Colton blood group)): involved in, IDA PMID:7491270; IDA PMID:8584435
- HSF1 (heat shock transcription factor 1): involved in, IDA PMID:15016915
- PRNP (prion protein (Kanno blood group)): acts upstream of or within, IDA PMID:16254249 | involved in, IBA
- MT1G (metallothionein 1G): involved in, IEP PMID:3403543; IBA
- AQP2 (aquaporin 2): involved in, IDA PMID:8584435
- SNCA (synuclein alpha): involved in, IDA PMID:21320589

Genes annotated directly: involved in, IBA (14):
MT1DP, MT2A, MT1HL1, MT1X, MT1B, MT1A, MT1L, PRND, MT1M, MT3, MT4, MT1H, MT1E, MT1F

Genes annotated directly: involved in, IEA (5):
APP BECN1 CYP1A1 BACE1 MAP1LC3A

Further genes annotated to more specific terms (1):
- ATP7B (ATPase copper transporting beta)

GO term: cellular response to copper ion
Any process that results in a change in state or activity of a cell (in terms of movement, secretion, enzyme production, gene expression, etc.) as a result of a copper ion stimulus.
Identifier: GO:0071280
Synonyms: cellular response to copper
Parent terms: is a response to copper ion; is a cellular response to metal ion
Child terms with annotated genes: cellular detoxification of copper ion (1)
